GOBP_REGULATION_OF_ACTIN_FILAMENT_BUNDLE_ASSEMBLY
Homo sapiens, MSigDB 2026.2.Hs, GO biological process

regulation of actin filament bundle assembly

Exact source: GO:0032231

Members (102):
- ABL1 (ABL proto-oncogene 1, non-receptor tyrosine kinase)
- ACTG1 (actin gamma 1)
- ALMS1 (ALMS1 centrosome and basal body associated protein)
- AMOT (angiomotin)
- APOA1 (apolipoprotein A1)
- ARAP1 (ArfGAP with RhoGAP domain, ankyrin repeat and PH domain 1)
- ARHGAP28 (Rho GTPase activating protein 28)
- ARHGAP6 (Rho GTPase activating protein 6)
- ARHGEF10 (Rho guanine nucleotide exchange factor 10)
- ARHGEF10L (Rho guanine nucleotide exchange factor 10 like)
- ARHGEF15 (Rho guanine nucleotide exchange factor 15)
- ARHGEF18 (Rho/Rac guanine nucleotide exchange factor 18)
- ASAP3 (ArfGAP with SH3 domain, ankyrin repeat and PH domain 3)
- BAG4 (BAG cochaperone 4)
- CARMIL1 (capping protein regulator and myosin 1 linker 1)
- CCDC88A (coiled-coil and HOOK domain protein 88A)
- CCN2 (cellular communication network factor 2)
- CD47 (CD47 molecule)
- CDC42 (cell division cycle 42)
- CFL1 (cofilin 1)
- CGNL1 (cingulin like 1)
- CLASP1 (cytoplasmic linker associated protein 1)
- CLASP2 (cytoplasmic linker associated protein 2)
- CX3CL1 (C-X3-C motif chemokine ligand 1)
- DLC1 (DLC1 Rho GTPase activating protein)
- EPHA1 (EPH receptor A1)
- EVL (Enah/Vasp-like)
- F11R (F11 receptor)
- FERMT2 (FERM domain containing kindlin 2)
- FHOD1 (formin homology 2 domain containing 1)
- FHOD3 (formin homology 2 domain containing 3)
- FLNA (filamin A)
- GPR65 (G protein-coupled receptor 65)
- INPP5K (inositol polyphosphate-5-phosphatase K)
- ITGB1BP1 (integrin subunit beta 1 binding protein 1)
- LIMA1 (LIM domain and actin binding 1)
- LIMCH1 (LIM and calponin homology domains 1)
- LIMK1 (LIM domain kinase 1)
- LPAR1 (lysophosphatidic acid receptor 1)
- MIR138-1 (microRNA 138-1)
- MIR149 (microRNA 149)
- MIR20A (microRNA 20a)
- MIR21 (microRNA 21)
- MTSS1 (MTSS I-BAR domain containing 1)
- MYOC (myocilin)
- NF2 (NF2, moesin-ezrin-radixin like (MERLIN) tumor suppressor)
- NRP1 (neuropilin 1)
- OAZ3 (ornithine decarboxylase antizyme 3)
- PAK1 (p21 (RAC1) activated kinase 1)
- PAK2 (p21 (RAC1) activated kinase 2)
- PFN1 (profilin 1)
- PFN2 (profilin 2)
- PFN3 (profilin 3)
- PHLDB2 (pleckstrin homology like domain family B member 2)
- PIK3R1 (phosphoinositide-3-kinase regulatory subunit 1)
- PLEK (pleckstrin)
- PPFIA1 (PPFI scaffold protein A1)
- PPM1E (protein phosphatase, Mg2+/Mn2+ dependent 1E)
- PPM1F (protein phosphatase, Mg2+/Mn2+ dependent 1F)
- PRKN (parkin RBR E3 ubiquitin protein ligase)
- PTGER4 (prostaglandin E receptor 4)
- PXN (paxillin)
- RAB40B (RAB40B, member RAS oncogene family)
- RAC1 (Rac family small GTPase 1)
- RAPGEF3 (Rap guanine nucleotide exchange factor 3)
- RGCC (regulator of cell cycle)
- RHOA (ras homolog family member A)
- RHOC (ras homolog family member C)
- RHPN1 (rhophilin Rho GTPase binding protein 1)
- RHPN2 (rhophilin Rho GTPase binding protein 2)
- RHPN2P1 (rhophilin Rho GTPase binding protein 2 pseudogene 1)
- ROCK1 (Rho associated coiled-coil containing protein kinase 1)
- ROCK2 (Rho associated coiled-coil containing protein kinase 2)
- S100A10 (S100 calcium binding protein A10)
- S1PR1 (sphingosine-1-phosphate receptor 1)
- SDC4 (syndecan 4)
- SERPINF2 (serpin family F member 2)
- SFRP1 (secreted frizzled related protein 1)
- SH3PXD2B (SH3 and PX domains 2B)
- SHANK1 (SH3 and multiple ankyrin repeat domains 1)
- SHANK3 (SH3 and multiple ankyrin repeat domains 3)
- SLC9A1 (solute carrier family 9 member A1)
- SMAD3 (SMAD family member 3)
- SORBS3 (sorbin and SH3 domain containing 3)
- SWAP70 (switching B cell complex subunit SWAP70)
- SYNPO (synaptopodin)
- SYNPO2 (synaptopodin 2)
- SYNPO2L (synaptopodin 2 like)
- TAC1 (tachykinin precursor 1)
- TACR1 (tachykinin receptor 1)
- TACSTD2 (tumor associated calcium signal transducer 2)
- TESK1 (testis associated actin remodelling kinase 1)
- TGFB3 (transforming growth factor beta 3)
- TGFBR1 (transforming growth factor beta receptor 1)
- TJP1 (tight junction protein 1)
- TMEFF2 (transmembrane protein with EGF like and two follistatin like domains 2)
- TPM1 (tropomyosin 1)
- TSC1 (TSC complex subunit 1)
- VIL1 (villin 1)
- WAS (WASP actin nucleation promoting factor)
- WASF2 (WASP family member 2)
- WNT4 (Wnt family member 4)
